Organism: Homo sapiens
Source: miEAA, NPInter mature

microRNAs (92):
hsa-miR-655-3p hsa-miR-944 hsa-miR-93-3p hsa-miR-203a-3p hsa-miR-371a-3p hsa-miR-889-3p hsa-miR-518a-3p hsa-miR-1182 hsa-miR-2355-5p hsa-miR-15b-3p hsa-miR-3147 hsa-miR-503-5p hsa-miR-891b hsa-miR-556-3p hsa-miR-4265 hsa-miR-4735-3p hsa-miR-4282 hsa-miR-4319 hsa-miR-548p hsa-miR-103a-2-5p hsa-miR-21-3p hsa-miR-130b-3p hsa-miR-19b-1-5p hsa-miR-454-3p hsa-miR-4295
hsa-miR-888-3p hsa-miR-495-3p hsa-miR-125a-3p hsa-miR-590-3p hsa-miR-195-3p hsa-miR-18b-3p hsa-miR-181d-5p hsa-miR-301b-3p hsa-miR-30e-3p hsa-miR-607 hsa-miR-30d-3p hsa-miR-670-3p hsa-miR-126-3p hsa-miR-4322 hsa-miR-15a-3p hsa-miR-493-3p hsa-miR-3145-3p hsa-miR-125b-1-3p hsa-miR-16-1-3p hsa-miR-370-3p hsa-miR-664a-3p hsa-miR-3170 hsa-miR-1251-5p hsa-miR-580-3p hsa-miR-4263
hsa-miR-30a-3p hsa-miR-193b-3p hsa-miR-216a-3p hsa-miR-4307 hsa-miR-3140-3p hsa-miR-497-3p hsa-miR-181b-5p hsa-miR-668-3p hsa-miR-3158-3p hsa-miR-147a hsa-miR-527 hsa-miR-483-3p hsa-miR-4310 hsa-miR-205-3p hsa-miR-498-5p hsa-miR-3065-3p hsa-miR-645 hsa-miR-141-3p hsa-miR-656-3p hsa-miR-551b-3p hsa-miR-200a-3p hsa-miR-6838-5p hsa-miR-107 hsa-miR-3074-3p hsa-miR-18a-3p
hsa-miR-559 hsa-miR-3121-3p hsa-miR-146a-3p hsa-miR-7-2-3p hsa-miR-19a-3p hsa-miR-330-3p hsa-miR-101-3p hsa-miR-130a-3p hsa-miR-2054 hsa-miR-301a-3p hsa-miR-4296 hsa-miR-3666 hsa-miR-7-1-3p hsa-miR-3163 hsa-miR-424-3p hsa-miR-376c-3p hsa-miR-137-3p

microRNA set: FAM73A
